# PD134376

Organism: Homo sapiens
Source: Probes & Drugs

Targets (4):
- AKT1 (AKT serine/threonine kinase 1): biochemical pActivity 8.52; cellular pActivity 7.0
- AKT2 (AKT serine/threonine kinase 2): biochemical pActivity 8.4
- ROCK1 (Rho associated coiled-coil containing protein kinase 1): cellular pActivity 5.9
- RPS6KA1 (ribosomal protein S6 kinase A1): biochemical pActivity 5.81
